Organism: Macaca mulatta
Source: Gene Ontology annotations
Aspect: molecular function
Evidence codes: IEA electronic annotation

Genes annotated directly (1):
- GRB2 (growth factor receptor bound protein 2): enables, IEA

GO term: guanyl-nucleotide exchange factor adaptor activity
The binding activity of a molecule that brings together a guanyl-nucleotide exchange factor and one or more other proteins, permitting them to function in a coordinated way.
Identifier: GO:0005091
Parent terms: is a protein-macromolecule adaptor activity; is a GTPase regulator activity
